# ribosomal small subunit assembly

Organism: Schizosaccharomyces pombe
Source: Gene Ontology annotations
Aspect: biological process
Evidence codes: IBA biological aspect of ancestor; IEA electronic annotation; IMP mutant phenotype; TAS traceable author statement

The aggregation, arrangement and bonding together of constituent RNAs and proteins to form the small ribosomal subunit.

Genes annotated directly (4):
- fap7 (nucleoside-triphosphatase): involved in, TAS PMID:24823650
- rps001 (40S ribosomal protein uS2): involved in, IBA; IEA
- rps002 (40S ribosomal protein S0B): involved in, IBA; IEA
- rps2802 (40S ribosomal protein eS28): involved in, IMP PMID:18820293; IBA

Genes annotated directly: involved in, IBA (5):
- pwp2 (U3 snoRNP-associated protein Utp1)
- rps1401 (40S ribosomal protein uS11)
- rps1402 (40S ribosomal protein uS11)
- rps2801 (40S ribosomal protein eS28)
- rrp7 (rRNA processing protein Rrp7)

Further genes annotated to more specific terms (3):
- gep3 (GTPase-like protein)
- esf2 (U3 snoRNP-associated protein Esf2)
- mrd1 (RNA-binding protein Mrd1)

Identifier: GO:0000028
Parent terms: is a protein-RNA complex assembly; part of ribosome assembly; part of ribosomal small subunit biogenesis
Child terms with annotated genes: cytosolic small ribosomal subunit assembly (2); mitochondrial small ribosomal subunit assembly (1)
